Organism: Xenopus laevis
Source: Alliance of Genome Resources disease annotations
Evidence codes: IEA electronic annotation

Associated genes (3):
- nras.L (neuroblastoma RAS viral (v-ras) oncogene homolog L homeolog): marker via orthology, IEA based on NRAS (Hsa)
- vdr.L (vitamin D receptor L homeolog): marker via orthology, IEA based on VDR (Hsa)
- vdr.S (vitamin D receptor S homeolog): marker via orthology, IEA based on VDR (Hsa)

Further genes annotated to more specific terms (13):
- cftr.S (cystic fibrosis transmembrane conductance regulator S homeolog)
- krt18.3.L (keratin 18, gene 3 L homeolog)
- tnf.S (tumor necrosis factor S homeolog)
- dcdc2.S (doublecortin domain containing 2 S homeolog)
- dcdc2.L (doublecortin domain containing 2 L homeolog)
- vegfa.L (vascular endothelial growth factor A L homeolog)
- krt18.L (keratin 18, type I, gene 1 L homeolog)
- tnf.L (tumor necrosis factor L homeolog)
- cftr.L (cystic fibrosis transmembrane conductance regulator L homeolog)
- krt18.3.S (keratin 18, gene 3 S homeolog)
- gnrhr.L (gonadotropin releasing hormone receptor L homeolog)
- vegfa.S (vascular endothelial growth factor A S homeolog)
- krt18.S (keratin 18, type I, gene 1 S homeolog)

Disease: cholangitis
A bile duct disease that is an inflammation of the bile duct.
Identifier: DOID:9446
Synonyms: cholangitides
Parent terms: is a bile duct disease
Child terms with annotated genes: sclerosing cholangitis (15)
